TMSB15B-AS1
Homo sapiens, Enrichr library lncHUB lncRNA Co-Expression

Set type: genes whose expression correlates most with the named gene across public RNA-seq samples
Resource: https://amp.pharm.mssm.edu/lnchub/

Genes (100):
SNTG1, ARHGEF6, GNG2, DNAJC18, KIF21B, CARD8, DOCK2, TESPA1, SACS, PCDHGC3, TMSB15B, PHF19, ZC4H2, SCAI, FNBP1, SEPTIN1, CORO7, ZNF711, DENND5A, TERF2, CMTM1, CCDC88A, ARL10, MEX3B, MPHOSPH9,
ARHGAP33, PGBD4, FAM216A, PTPN7, ZCCHC18, SUGP2, APBB1IP, PVRIG, TCF12, ZNF519, RNASEH2B, RFXAP, SYNGAP1, RCSD1, C20orf203, STAG3, ZC3H12B, LRRC37B, SEC31B, ADA, TOX, PNISR, MADD, FCHSD2, TFDP2,
GPATCH11, RAB9B, SLC25A53, STARD9, ARPP21, PCDHGC4, ZEB2, NRXN2, SPN, ZNF660, VAV1, RAD51D, CELF2, ZNF445, GPR173, PCDHGA6, ACAP1, ZNF491, RAB33A, SASH3, PSIP1, SIT1, ATAT1, IKZF1, USP49,
ZNF70, CNRIP1, ZNF333, GPC2, CEP85L, CARMIL2, SATB1, CLIP2, CBFA2T3, SEPTIN6, NLRC3, ZEB1, FAM78A, TTC24, WAS, LIX1L, RFX7, CRMP1, EXOG, RASSF2, MAPRE2, PCDHGA1, CERKL, TCEANC2, KIF2A
